Organism: Rattus norvegicus
Source: miEAA, GO Annotations indirect mature

microRNAs (2):
rno-miR-222-3p rno-miR-221-3p

microRNA set: genomic imprinting (GO:0071514)
